# NR4A1 (nuclear receptor subfamily 4 group A member 1)

Organism: Homo sapiens
Source: TFLink, small-scale evidence

Targets (16):
- CDKN1B (cyclin dependent kinase inhibitor 1B): inferred by curator [TRRUST]; PMID 12842839, 29087512
- GUCY2C (guanylate cyclase 2C): inferred by curator [TRRUST]; PMID 20083153, 29087512
- TIMP2 (TIMP metallopeptidase inhibitor 2): inferred by curator [TRRUST]; PMID 22551568, 29087512
- BABAM2 (BRISC and BRCA1 A complex member 2): chromatin immunoprecipitation assay, inferred by curator [GTRD, TRRUST]; PMID 27924024, 29087512, 22159226
- SERPINE1 (serpin family E member 1): chromatin immunoprecipitation assay, inferred by curator [GTRD, TRRUST]; PMID 12506026, 29087512, 27924024
- STAR (steroidogenic acute regulatory protein): inferred by curator [KEGG_via_DoRothEA, TRRUST]; PMID 20083153, 29087512, 27899662
- TNF (tumor necrosis factor): inferred by curator [TRRUST]; PMID 29087512, 19213954
- MMP2 (matrix metallopeptidase 2): inferred by curator [TRRUST]; PMID 22551568, 29087512
- CCNA2 (cyclin A2): chromatin immunoprecipitation assay, inferred by curator [GTRD, ReMap, TRRUST]; PMID 12842839, 29087512, 29126285, 27924024
- MDM2 (MDM2 proto-oncogene): chromatin immunoprecipitation assay, inferred by curator [GTRD, ReMap, TRRUST]; PMID 27924024, 29087512, 29126285, 17139261
- CYP17A1 (cytochrome P450 family 17 subfamily A member 1): chromatin immunoprecipitation assay, inferred by curator [GTRD, TRRUST]; PMID 20083153, 29087512, 27924024
- CYP11A1 (cytochrome P450 family 11 subfamily A member 1): chromatin immunoprecipitation assay, inferred by curator [GTRD, TRRUST]; PMID 20083153, 29087512, 27924024
- FASLG (Fas ligand): inferred by curator [TRRUST]; PMID 29087512, 14563113
- HSD3B2 (hydroxy-delta-5-steroid dehydrogenase, 3 beta- and steroid delta-isomerase 2): inferred by curator [TRRUST]; PMID 20083153, 23874725, 15666793, 29087512, 15208301
- E2F1 (E2F transcription factor 1): chromatin immunoprecipitation assay, inferred by curator [FANTOM4_via_DoRothEA, GTRD, ReMap, TFactS_via_DoRothea, TRRUST]; PMID 29126285, 20211142, 22761861, 29087512, 27924024, 12947120
- RNF7 (ring finger protein 7): chromatin immunoprecipitation assay, inferred by curator [GTRD, ReMap, TRRUST]; PMID 27924024, 29087512, 29126285, 22159226
